negative regulation of hepatic stellate cell migration
Rattus norvegicus, Gene Ontology annotations

Any process that stops, prevents or reduces the frequency, rate or extent of hepatic stellate cell migration.

Identifier: GO:0061871
Parent terms: is a negative regulation of fibroblast migration; is a regulation of hepatic stellate cell migration
Regulates: negatively regulates hepatic stellate cell migration
Aspect: biological process
Evidence codes: IMP mutant phenotype

Genes annotated directly (1):
- Adipor2 (adiponectin receptor 2): involved in, IMP PMID:29237572
